Organism: Rattus norvegicus
Source: NCI-Nature Pathway Interaction Database, Enrichment Map gene sets
Note: members projected from human orthologs

Genes (50):
Cbl Zap70 Prf1 Traf6 Ptpn6 Cd3e Kras Orai1 Rassf5 Rasgrp1 B2m Cd86 Shc1 Cd8a Prkce Cd80 Lat Cd28 Rap1a Csk Lck Grb2 Hras Map3k14 Lcp2
Chuk Fyn Akt1 Plcg1 Nras Cd8b Stim1 Ptprc Cd247 Map3k8 Malt1 Ikbkg Bcl10 Trpv6 Ikbkb Cd3d Vav1 Prkcb Prkca Rasgrp2 Grap2 Cd3g Sos1 Pdpk1 Prkcq

Pathway: TCR signaling in naive CD8+ T cells
